Set: urinary schistosomiasis
Species: Homo sapiens
Database: Harmonizome dataset DISEASES Text-mining Gene-Disease Association Evidence Scores
Description: A schistosomiasis that involves parasitic infection of the urinary tract caused by a digenetic trematode Schistosoma haematobium causing cystitis, ureteritis, fibrosis of the bladder and haematuria, which can progress to bladder cancer. (Human Disease Ontology, DOID_1394)
Set type: disease
Association: gene-disease associations from automated text-mining of biomedical literature
Measurement: association by text-mining

Genes (48):
AKR7A2 ARAP2 RNASE3 SRCIN1 FCGR1BP DNAJC16 NPY1R CTCFL BCHE CD79A IL4 MID2 FPR1 SLC11A1 NDUFAB1 IGLV2-14 EPGN ALB RNASE2 HLA-DPB1 NDUFS4 DLL1 TFRC OGG1 HLA-DQB1
HP TLR2 HPR HLA-G IRF6 HPRT1 SOCS3 STAT6 TLR4 PTER ACHE GLS2 IL10 NELFCD FLNA MS4A2 CXCR4 TLR3 TF PCNA HAMP TLR9 CD4
